Organism: Homo sapiens
Source: Harmonizome dataset HPO Gene-Disease Associations
Set type: phenotype
Association: gene-phenotype associations by mapping disease genes to disease phenotypes
Measurement: association by data aggregation

Genes (30):
- NEFL (neurofilament light chain)
- ARHGEF10 (Rho guanine nucleotide exchange factor 10)
- PRPS1 (phosphoribosyl pyrophosphate synthetase 1)
- ABCA1 (ATP binding cassette subfamily A member 1)
- PMP22 (peripheral myelin protein 22)
- DNM2 (dynamin 2)
- MAT1A (methionine adenosyltransferase 1A)
- NDRG1 (N-myc downstream regulated 1)
- SUMF1 (sulfatase modifying factor 1)
- GALC (galactosylceramidase)
- TREM2 (triggering receptor expressed on myeloid cells 2)
- LITAF (lipopolysaccharide induced TNF factor)
- GDAP1 (ganglioside induced differentiation associated protein 1)
- CTDP1 (CTD phosphatase 1)
- PRX (periaxin)
- PSAP (prosaposin)
- FGD4 (FYVE, RhoGEF and PH domain containing 4)
- LRPPRC (leucine rich pentatricopeptide repeat containing)
- MOCS1 (molybdenum cofactor synthesis 1)
- TYROBP (transmembrane immune signaling adaptor TYROBP)
- MPZ (myelin protein zero)
- MOCS2 (molybdenum cofactor synthesis 2)
- SBF2 (SET binding factor 2)
- ARSA (arylsulfatase A)
- GCDH (glutaryl-CoA dehydrogenase)
- MTTP (microsomal triglyceride transfer protein)
- EGR2 (early growth response 2)
- LMNB1 (lamin B1)
- SH3TC2 (SH3 domain and tetratricopeptide repeats 2)
- SOX10 (SRY-box transcription factor 10)

Gene list: peripheral demyelination
A loss of myelin from the internode regions along myelinated nerve fibers of the peripheral nervous system. (Human Phenotype Ontology, HP_0011096)
Link: http://compbio.charite.de/hpoweb/showterm?id=HP:0011096
